# cytoplasmic vesicle

Organism: Mus musculus
Source: miEAA, miRPathDB GO Cellular component mature

microRNAs (4):
mmu-miR-3093-3p mmu-miR-3964 mmu-miR-615-5p mmu-miR-27a-5p
